Organism: Candida tropicalis MYA-3404
Source: Gene Ontology annotations
Aspect: cellular component
Evidence codes: IEA electronic annotation

Genes annotated directly (1):
- CTRG_03543: part of, IEA

GO term: elongator holoenzyme complex
A heterohexameric protein complex composed two discrete heterotrimeric subcomplexes that is involved in modification of wobble nucleosides in tRNA.
Identifier: GO:0033588
Parent terms: is a intracellular protein-containing complex; is a catalytic complex
